Organism: Homo sapiens
Source: DrugCentral

Targets (11):
- HTR2A (5-hydroxytryptamine receptor 2A): pKi 5.7; gpcr
- HRH1 (histamine receptor H1): antagonist; mechanism of action; pKi 9.1; gpcr
- KCNH2 (potassium voltage-gated channel subfamily H member 2): pIC50 5.96; ion channel
- HTR2B (5-hydroxytryptamine receptor 2B): pKi 5.751; gpcr
- ADORA3 (adenosine A3 receptor): pIC50 8.89; gpcr
- SLC6A4 (solute carrier family 6 member 4): pKi 7.602; transporter
- SIGMAR1 (sigma receptor chaperone 1): pKi 6.184; membrane receptor
- HTR2C (5-hydroxytryptamine receptor 2C): pKi 6.228; gpcr
- SLC6A3 (solute carrier family 6 member 3): pKi 6.156; transporter
- ADRA2A (adrenoceptor alpha 2A): pKi 5.952; gpcr
- CYP2D6 (cytochrome P450 family 2 subfamily D member 6 (gene/pseudogene)): pIC50 6.523; enzyme

Compound: mepyramine
